reticular formation of CoPL
Mus musculus (genes given as human orthologs), Harmonizome dataset Allen Brain Atlas Adult Mouse Brain Tissue Gene Expression Profiles

Set type: tissue
Association: gene-tissue associations by differential expression of gene across tissues
Measurement: gene expression by in situ hybridization

High expression (308):
BTN2A2 RLN1 DSG4 FFAR3 ZNF606 PSD4 RFX6 SPO11 CXCL6 SERPINI2 NUDT13 TNF ADRA2B SREK1 SP1 DDX31 AGXT2 DIP2C UGDH TMPRSS3 SARS2 DNAAF19 BCL10 ZNF726 GTSF1
TBC1D22A IGBP1 SHE ZNF560 LAPTM5 GSTCD SLCO4C1 ZNF205 ADGB CD2 YWHAG ST3GAL6 CFAP96 MARCHF11 B3GAT3 PPIE BTBD16 IFT43 GPR160 KCNJ11 FCRL1 SYS1 CLCF1 DDX28 PCGF5
LSG1 PIK3R6 F2RL2 INVS LYST DDX41 NAGLU CDH24 GFRA4 ZNF226 UBQLNL DPT CHORDC1 HEPACAM2 NDUFS3 LYG2 TTN PAX3 RAB11A ST18 VGLL2 TTPA KRTDAP RSL1D1 MFSD1
JADE3 ZNF175 TTC36 NPRL3 MECP2 MIB2 TIMM9 SLC25A42 VPS45 INSC TRPC6 NSUN7 CDC23 AJUBA SNX13 C14orf180 GCDH RAB28 ZNF799 CAND1 PDS5A KRT5 OR1N2 IL10 ZNF566
RASL10A REG1B BBS10 RNF141 COL16A1 NFKBIB KIAA0232 STK32B NEUROG1 SSTR1 SPINK1 TAF1A SLC25A34 PABPC5 CYP7B1 CHCHD3 DGKA CRYGD LY6D BZW1 JAG1 NTAQ1 RETSAT LCT CLP1
ACSS1 FAM114A2 EFCAB7 ZFTA FXYD3 CIITA SPRY4 ZBTB10 DCAF13 ARSJ MKRN2OS MROH6 C19orf18 MRPS9 MYO15A FBXO47 CTSA KRT81 TMOD2 ELP1 HTR4 NPR2 DCP2 PRKD1 PLB1
ESRRB MCM6 PRC1 TRNT1 PPP2R3A RPL27 RELCH BLOC1S6 AP1S2 NSF CCBE1 DNM1 MAP3K14 RGS6 SAFB2 CARMIL1 SLC7A13 GPBP1 NARF METTL15 MAU2 CRACR2A GPHA2 ONECUT1 KLHL11
RBM39 IRF6 MRGBP DSP PRDM11 TIMM23 LENG1 LLGL1 JRKL ALDH5A1 LRR1 PAPLN KIZ RANBP6 CCDC121 DCPS GPN1 PRSS41 SLC5A12 PPP1R3B FPGT PDE3A PTPN11 ERGIC2 RNASE11
GHRL FAABTP NXT2 PIGO NUP214 HEATR5A ADAM17 SLFN12L MED17 PATE2 SLC12A5 LMTK3 TDP1 TDO2 RNF122 TTLL10 DUS3L SHPRH OR6N1 RNF14 CRLF1 CRY1 APOLD1 SEC24D ATXN7L2
MAK16 FBXO9 NCAPD3 GLP1R EPHA8 SRRT GALNT14 FAM162B FBXO25 WIPI1 PIKFYVE LRRTM4 SERINC4 MPHOSPH10 MDGA2 SLC4A7 TMEM263 OR2B11 SLC24A1 LRP6 EPHA7 ANO4 SF3A3 DRD5 PIGL
CCDC169-SOHLH2 SUZ12 C11orf91 DNAJA3 CCDC73 CEND1 MECOM H2BW2 SUPV3L1 UQCC4 CYTH3 MYO1H SLC10A3 PRDM5 TRMO IFT20 NELL1 ZNF592 GLIS3 PPARA TNFAIP6 MVP WDR75 CLVS2 TRIT1
UGGT2 PHIP SIN3B PKIB ZNF689 CCR10 REEP2 MIA TBC1D21 CDH7 MIA2 TCF7L2 KLF13 CACHD1 SLC66A2 SLC13A2 CTC1 VCF1 STXBP6 CDC40 ZDHHC12 TBC1D14 PLCD3 YWHAE IPPK
PIGY ZFPM2 TAB2 UNC5A BCL7A NRIP2 PITX2 EPHA10

Low expression (282):
ZRANB3, TAP2, CENPH, CLDN6, BTN1A1, PRDM6, FASLG, CCR9, FGF6, IL17B, ZNF446, SLC45A2, TIMD4, DNASE2, NUAK1, PLCE1, SLC46A1, MEPE, GMDS, NNMT, EPB41L5, GSDMA, FBXO17, PRDX4, CDCP2,
CREB3L3, INHBC, BCORL1, SLC4A11, ZNF438, TREM1, PCDHA6, OR13A1, MTHFD1L, ADAM32, FNDC3B, TCL1A, AADAC, GABRA6, INSRR, ACYP1, CBLC, RNF222, SMC1B, CHST4, MZF1, NBEAL2, MSGN1, OSBPL1A, ACADSB,
CCL22, GNPDA2, NME8, TM6SF1, CRP, COL7A1, SLC35F6, SDR16C5, HSF2, TXNRD2, TXN, FGD2, CRYBB1, KMO, SLCO6A1, CD19, ANGPT1, F2, FBP2, TAS2R7, C12orf60, IL17F, AP3S2, PAFAH2, ITGAD,
ERMAP, GBP7, SRBD1, KCNV1, TEX22, HAO1, SNX5, EMCN, OTOL1, CTLA4, OSGIN1, CRIPTO, LILRB3, ROPN1L, CFAP263, TMEM267, STON2, TBL1X, ZNF623, TRMT10A, HOXA3, HYAL3, ZC3H12C, RIPOR3, BCL2L10,
DHH, IL7, GCK, BCHE, CPA1, HOXA6, PLBD1, GNMT, ZFP42, ANXA4, MAP3K11, CRACR2B, KRT7, CXCL10, EGFL6, UNC119B, ALKBH1, DKKL1, HSPB2, CCN4, CFAP58, TAS2R31, TADA2A, TRAPPC5, TLR1,
LYZL1, SLC68A1, TBXA2R, ZBTB22, ARHGAP25, MRGPRE, CD207, F9, POLD2, AVEN, COL4A4, CA13, CCDC54, ADM, PPM1D, EPB42, MS4A6A, CD320, TMUB1, ZCCHC4, CFAP20, DDX6, KDF1, NSMCE1, C1QTNF3,
CDCA2, RASL12, TAS2R13, LDOC1, PLA2R1, MUCL3, CYB5B, HTR3B, FBN2, CFAP68, B3GNT7, KCNE2, MMP3, TERF1, TENT5D, ALPG, SPATA31G1, DERA, TMPRSS11D, MRPS12, OR11L1, DPH6, NIBAN1, RGN, KPLCE,
KNL1, SLC67A2, ZDHHC13, GLMP, KCNQ4, GPR141, INTS9, SLC44A4, CUL7, CST9L, SCFD2, JAML, NIPSNAP3A, RNF7, MNX1, BRPF3, ABHD2, GSC, MYDGF, NFIL3, D2HGDH, HAUS4, MYH4, ATP6V1B1, YAE1,
CDC37, ARF4, GTF2A2, XKR7, ZDHHC5, NKPD1, NRAS, FBXO48, LARP1, MDC1, IAPP, AGRP, TMEM117, PAICS, RBP4, CNGA2, HOMER2, HTR5A, VANGL2, CRH, TMEM97, RBM44, SLC41A3, CREB1, RGS11,
LRRC14, CHRNA1, CPXCR1, SDCBP2, PADI1, ZNF580, BUB1, TAS2R42, EPS8L3, TAS1R1, AOAH, RMDN3, RFC3, METRNL, EIF4EBP3, CEP20, MCRS1, NELFE, SYNC, ATP6V0A4, CLHC1, ADAM2, ADH7, CDX2, ALDH1L2,
FIGNL1, TAS2R46, FBXO16, FRG1, ACSL4, CTDSPL, FOXA3, DPAGT1, CCDC177, DMP1, SLC9A3, VPREB3, FANCG, EPX, GCNT1, NEGR1, PLA2G2C, PKP3, MTHFR, WDSUB1, SLC2A10, MOV10L1, MTNAP1, OPRD1, MPP4,
FOXD4, TAF6L, BCL7C, KHDRBS3, LRRC72, MORC4, CLIC5
